Organism: Homo sapiens
Source: Harmonizome dataset GO Molecular Function Annotations
Set type: molecular function
Association: gene-molecular function associations from curated gene annotations
Measurement: association by literature curation

Genes (8):
LDLRAP1, AP2A1, DAB2, AP2M1, AP2B1, AP2S1, PICALM, AP2A2

Set: clathrin adaptor activity
The binding activity of a molecule that brings together clathrin and one or more other molecules, permitting them to function in a coordinated way. (Gene Ontology, GO_0035615)
Link: http://amigo.geneontology.org/amigo/term/GO:0035615
